Organism: Caenorhabditis elegans
Source: Gene Ontology annotations
Aspect: cellular component
Evidence codes: IBA biological aspect of ancestor

Genes annotated directly (1):
- mig-32 (Polycomb group RING finger protein 3 homolog mig-32): part of, IBA

GO term: PRC1 complex
A multiprotein complex that mediates monoubiquitination of lysine residues of histone H2A (lysine-118 in Drosophila or lysine-119 in mammals). The complex is required for stable long-term maintenance of transcriptionally repressed states and is involved in chromatin remodeling.
Identifier: GO:0035102
Synonyms: Polycomb repressive complex 1
Parent terms: is a nuclear ubiquitin ligase complex; is a PcG protein complex
